Set: TG(22:0/20:4(5Z,8Z,11Z,14Z)/20:4(8Z,11Z,14Z,17Z))
Species: Homo sapiens
Database: Harmonizome dataset HMDB Metabolites of Enzymes
Link: http://www.hmdb.ca/metabolites/HMDB46751
Set type: metabolite
Association: protein-metabolite associations by manual literature curation
Measurement: association by literature curation

Genes (34):
- MGLL (monoglyceride lipase)
- APOC3 (apolipoprotein C3)
- CD36 (CD36 molecule (CD36 blood group))
- CEL (carboxyl ester lipase)
- APOE (apolipoprotein E)
- LIPC (lipase C, hepatic type)
- PNPLA4 (patatin like domain 4, phospholipase and triacylglycerol lipase)
- PLB1 (phospholipase B1)
- PNLIPRP2 (pancreatic lipase related protein 2 (gene/pseudogene))
- CPT1A (carnitine palmitoyltransferase 1A)
- LIPE (lipase E, hormone sensitive type)
- SLC27A1 (solute carrier family 27 member 1)
- MTTP (microsomal triglyceride transfer protein)
- P4HB (prolyl 4-hydroxylase subunit beta)
- LPL (lipoprotein lipase)
- APOA1 (apolipoprotein A1)
- MOGAT3 (monoacylglycerol O-acyltransferase 3)
- PNPLA3 (patatin like domain 3, 1-acylglycerol-3-phosphate O-acyltransferase)
- CES1 (carboxylesterase 1)
- MOGAT2 (monoacylglycerol O-acyltransferase 2)
- LIPG (lipase G, endothelial type)
- CPT2 (carnitine palmitoyltransferase 2)
- DGAT2 (diacylglycerol O-acyltransferase 2)
- APOB (apolipoprotein B)
- PNLIP (pancreatic lipase)
- CETP (cholesteryl ester transfer protein)
- CPT1B (carnitine palmitoyltransferase 1B)
- PNLIPRP1 (pancreatic lipase related protein 1)
- DGAT1 (diacylglycerol O-acyltransferase 1)
- LIPA (lipase A, lysosomal acid type)
- LIPF (lipase F, gastric type)
- APOA5 (apolipoprotein A5)
- MOGAT1 (monoacylglycerol O-acyltransferase 1)
- APOA4 (apolipoprotein A4)
